Mycobacterium Thymidine monophosphate kinase (MycB tmk)
Therapeutic Target Database, literature-reported target

Gene: MycB tmk
Synonyms: tmk; Thymidylic kinase; Thymidylic acid kinase; Thymidylate monophosphate kinase; Thymidylate kinase; Thymidine 5'-monophosphate kinase; TMPK; Deoxythymidine 5'-monophosphate kinase; DTMPkinase
Class: Kinase
EC number: EC 2.7.4.9
Function: Catalyzes the reversible phosphorylation of deoxythymidine monophosphate (dTMP) to deoxythymidine diphosphate (dTDP), using ATP as its preferred phosphoryl donor. Situated at the junction of both de novo and salvage pathways of deoxythymidine triphosphate (dTTP) synthesis, is essential for DNA synthesis and cellular growth. Has a broad specificity for nucleoside triphosphates, being highly active withATP or dATP as phosphate donors, and less active with ITP, GTP, CTP and UTP.

Drugs by highest clinical status
Investigative: 3'-Azido-3'-Deoxythymidine-5'-Monophosphate (inhibitor); 5-Hydroxymethyluridine-2'-Deoxy-5'-Monophosphate (inhibitor); CHLORODEOXYURIDINE (inhibitor); BROMODEOXYURIDINE (inhibitor); 5'-amino-5'-deoxy-alpha-D-thymidine (inhibitor); 2',3'-Dideoxythymidine-5'-Monophosphate (inhibitor); 5'-deoxythymidine (inhibitor); Deoxythymidine (inhibitor); P1-(5'-Adenosyl)P5-(5'-Thymidyl)Pentaphosphate (inhibitor); Diphosphate (inhibitor); Thymidine-5'-Phosphate (inhibitor); 2'-deoxythymidine triphosphate (inhibitor); AMP-PNP (inhibitor); Acetate Ion (inhibitor)
